Organism: Rattus norvegicus
Source: Reactome, Enrichment Map gene sets
Note: members projected from human orthologs

Genes (48):
Kcnj11, Asph, Slc8a2, Ryr1, Camk2d, Ryr2, Fxyd1, Fxyd6, Nos1, Prkaca, Atp1a1, Fkbp1b, Atp2b3, Pln, Itpr1, Slc8a3, Atp1a2, Tnni3, Atp2b4, Camk2a, Atp2a2, Dmpk, Fxyd7, Atp2b1, Atp1a3,
Atp2a1, Camk2b, Atp1a4, Sri, Itpr3, Ahcyl1, Fxyd4, Slc8a1, Clic2, Atp2b2, Atp1b1, Trpc1, Camk2g, Calm3, Itpr2, Atp1b3, Stim1, Fxyd2, Abcc9, Atp1b2, Fxyd3, Atp2a3, Trdn

Pathway: Ion homeostasis
Identifier: R-RNO-5578775.1
